Transcription factor: SATB1 (SATB homeobox 1)
Species: Homo sapiens
Database: ChEA3 tissue library, lung
Content: genes co-expressed with the factor in samples of this tissue

Co-expressed genes (300):
FYN, KAT2B, HECA, RNF38, TNFRSF4, TSC22D3, IL18R1, WIPF1, CD7, ELF1, BTG1, CELF2, IKZF1, SERPINB9, CYTH1, TCF7, PDCD4, IL7R, KMT2E, PIK3IP1, IQGAP2, CYLD, CREM, ID2, MGAT4A,
IRF4, INPP5D, PIK3R1, ADGRE5, SYTL3, IL16, ACAP1, SARAF, HBP1, RCSD1, RNF166, FLI1, N4BP2L1, SMARCA2, CDC14A, RASSF5, CCDC69, CXCR4, DEF6, BACH2, PIM2, IL23R, ARHGEF3, ZFP36L2, TENT5C,
PTK2B, SNRK, P2RY8, NCOA1, SMAP2, CCR7, HSH2D, FES, LDLRAD4, HLA-E, YPEL5, MSL2, RASGRP2, NFATC1, MSL3, FGD3, BTN3A1, GMFG, FNBP1, STAT5A, ARHGDIB, B2M, PBXIP1, SACM1L, IL2RG,
PNRC1, ERN1, SPRY1, ITK, CXorf65, MAPRE2, ARID5A, RORA, MPZL3, SEPTIN6, ARHGAP45, CLK1, IKZF5, RAB8B, P2RY10, SESN1, SELENOK, TNFAIP3, PPP1R16B, TSPYL2, DENND1C, BMAL1, DAZAP2, KIT, LCP2,
CNOT6L, PHF1, YPEL2, TMC8, MFNG, PDE3B, FGFR1OP2, SPATA13, CD37, ARHGAP9, TNFRSF18, JMY, RSRP1, GPR183, PRMT2, SRGN, PIK3CG, CIDEB, RALGDS, MYLIP, CARD8, AKNA, IPCEF1, EVI2A, STAT5B,
CCR6, IL10RA, HIPK1, GFI1, PREX1, IRAK4, KIF21B, ARHGEF6, TNFRSF25, EPS15, HLA-B, LSP1, ARRDC2, ITPKB, PDE4A, PTGER4, ELMO1, SH2D2A, TRAF1, CMTM6, ICOS, KLRB1, NLRC3, HCLS1, TXK,
IRF2, DOCK2, NR4A2, ARLN, S1PR4, SLAMF1, SIDT1, FXYD7, CD28, SNX20, CREBRF, FBXO7, ZNF331, CYTIP, PRKCB, PTPN22, IL21R, PLAC8, TXNIP, GNG2, PIK3R5, ABI1, ITM2A, GATA3, CLEC2B,
MAP4K1, SELL, LMBRD1, LTB, CDC42SE2, RP11-1094M14.8, USP20, TERF2IP, CCDC88C, SLC37A1, MAP3K8, LCP1, RNF125, RHOH, PHF11, SAMSN1, NFATC2, RCAN3, GPSM3, PDE7A, SPSB3, ABTB1, IL18RAP, PRDM2, PIK3CD,
PRKCQ, SLA, BICRAL, FRMD4B, IL2RB, ZNF831, FOXO1, CD53, CORO7, TMEM71, JAK3, DUSP2, TESPA1, RASAL3, PRKX, FAM78A, GPBP1, JUND, INPP5K, RASGRP1, USP4, CYFIP2, MBP, ARL6IP5, LIMD2,
IL2RA, TRGV9, COLQ, EVL, MOB3A, KLF6, BIN2, ERCC5, PRKCH, ARHGAP25, PDE4B, ITGAL, TNRC6C, KLHL6, TNFSF8, TNFRSF1B, EIF4E3, ST3GAL1, YPEL3, OSTF1, CASS4, GPR18, JAML, ETS1, ITGB7,
PPP2R5A, RUNX3, TRGC1, TRBC1, LEF1, PARP8, CD79B, TAP1, NFKB1, CD48, UBE2D3, RFX3, DCAF5, CD69, GIMAP1, MORC3, EVI2B, ICAM2, LTA, RBL2, CD96, UBA7, PARVG, MYO1G, KDM7A,
VSIR, SLC71A1, CERKL, PLCL2, DNAJB6, GAB3, SNAI3, LINGO3, C11orf21, XCL1, MBNL1, TLDC2, MATK, IRF1, STAT4, ORAI1, MARCHF8, KDM4C, OFD1, GBP2, PRDM1, STIMATE-MUSTN1, ARAP2, HLA-A, CD5
